Organism: Nakaseomyces glabratus CBS 138
Source: Gene Ontology annotations
Aspect: molecular function
Evidence codes: IEA electronic annotation

Genes annotated directly (1):
- INP53 (INP53): enables, IEA

GO term: inositol-1,3,4,5-tetrakisphosphate 5-phosphatase activity
Catalysis of the reaction: 1D-myo-inositol 1,3,4,5-tetrakisphosphate + H2O = 1D-myo-inositol 1,3,4-trisphosphate + phosphate.
Identifier: GO:0052659
Synonyms: D-myo-inositol (1,3,4,5)-polyphosphate 5-phosphatase activity; Ins(1,3,4,5)P(4) 5-phosphatase activity; Ins(1,3,4,5)P4 5-phosphatase activity
Parent terms: is a inositol-polyphosphate 5-phosphatase activity; is a inositol tetrakisphosphate phosphatase activity
